Organism: Homo sapiens
Source: Probes & Drugs

Targets (9):
- BMX (BMX non-receptor tyrosine kinase): biochemical pActivity 6.89
- BRAF (B-Raf proto-oncogene, serine/threonine kinase): biochemical pActivity 5.11
- BTK (Bruton tyrosine kinase): covalent; biochemical pActivity 7.08; cellular pActivity 7.54
- ERBB4 (erb-b2 receptor tyrosine kinase 4): biochemical pActivity 6.42
- FGR (FGR proto-oncogene, Src family tyrosine kinase): biochemical pActivity 5.32
- LCK (LCK proto-oncogene, Src family tyrosine kinase): biochemical pActivity 6.89
- SRC (SRC proto-oncogene, non-receptor tyrosine kinase): biochemical pActivity 5.46
- TEC (tec protein tyrosine kinase): biochemical pActivity 6.39
- TXK (TXK tyrosine kinase): biochemical pActivity 5.75

Compound: PD224424
